# Meckel syndrome 10

Organism: Xenopus laevis
Source: Alliance of Genome Resources disease annotations
Evidence codes: IEA electronic annotation

A Meckel syndrome that has material basis in homozygous or compound heterozygous mutation in the B9D2 gene on chromosome 19q13.

Associated genes (1):
- b9d2.L (B9 protein domain containing 2 L homeolog): implicated via orthology, IEA based on B9D2 (Hsa)

Identifier: DOID:0061295
Synonyms: Meckel syndrome, type 10; MKS10
Parent terms: is a autosomal recessive disease; is a Joubert syndrome; is a Meckel syndrome
